Organism: Mus musculus (genes given as human orthologs)
Source: Harmonizome dataset ENCODE Histone Modification Site Profiles (part 1 of 3)
Set type: histone modification site profile
Association: gene-histone modification site profile associations by modification of histone near gene in cell line
Measurement: histone DNA-binding by ChIP-seq

Genes (7412):
FREM1, RETREG2, RFTN2, ZNF48, RIIAD1, SARDH, TLK1, DENND5B, RAB4A, PPP2R5D, ALYREF, RRM2, SPHK2, UBALD1, ASB10, CLDN19, ARFRP1, FYCO1, EIF2S1, LAGE3, SMG1, IFITM1, MAGED2, MLLT11, TKT,
ARHGDIB, EID1, CATSPER2, CNTROB, CRY1, SLC12A7, NUMA1, OXNAD1, WNK4, MYEF2, PPP4R3A, C5orf24, NR4A2, EFNA5, FAM222B, NT5C3A, GNL1, QPCTL, BAG6, TP53BP1, HNRNPLL, FAM149B1, C14orf93, TOMM40L, MPZ,
BAZ2B, PYGM, TIMP3, ESF1, PLSCR3, CHKA, LGR4, NUDCD3, GPC1, USP32, TEPSIN, IFT122, CSTF3, H4C12, PRPS2, HDX, TUBB4B, DNAJC1, BASP1, CCNL2, ABCA8, ABRACL, CMKLR1, TIMM17B, CTBP2,
RPS8, FZD10, STING1, THAP1, EXTL3, SUCLG2, VPS4B, KDM8, ELK3, PFKFB1, TFCP2, BCOR, RPL36AL, ZSCAN29, CWC15, NFX1, MR1, ITGA5, D2HGDH, RDM1, RALGAPA1, RPL27A, PCCB, TBX15, H19,
CCT5, CCSER1, GEMIN2, JTB, CASK, SDHD, RRBP1, FBXO47, AURKA, KLHL18, PPP3CB, COX6C, SLC9A1, KIF23, SAP130, BMX, PAPOLG, KCTD12, ADAMTS7, SNRNP27, CRLF2, GPR179, INO80E, NME1, TSPAN6,
INTS6, TSEN34, GTF2E2, VPS54, WIF1, H1-1, CAVIN3, SMIM7, HDGF, PRKAG1, SLC16A2, GOLM1, PRKCD, TMUB2, APMAP, HAUS1, H2AX, EEF1AKMT1, PAM16, ATAT1, LRP2BP, STOX2, PDCD7, COQ9, ARHGAP17,
ZNF324, SNAP47, ABHD12, BFAR, RFX7, MIR718, LYRM2, SH3BP4, S100A4, BORCS7, PSEN1, SCNM1, STK39, SPRYD7, ARPC1A, ABCD2, TAF5, ANAPC7, TDP2, BCLAF3, LAMA4, CDK2AP1, KMT5B, CCDC88A, CC2D2A,
GRB10, ITGB5, SCO1, PDGFC, RHOU, TMED1, BTRC, P2RY13, GHR, HAT1, SNHG1, FOXO4, CLUH, GNAS-AS1, CAPN6, ASXL2, PTPMT1, RBM12B, SETBP1, CCDC77, NUFIP1, ZNF32, NHLRC3, WDR11, PPME1,
CCM2, LBP, BAG4, CPNE1, ANAPC1, ERBB3, MKX, SNORA65, PRDX4, ZNF777, CARF, DCK, TMEM40, NOP14, STK25, MAD2L2, URI1, CCDC12, AXIN2, OPA3, MGA, TSPYL2, ASAH1, SNX5, FKBP10,
PAPSS2, EHBP1, STARD13, EFS, GPAA1, KATNB1, PKN2, P3H4, ZNHIT2, STX11, KIAA0408, SLC25A10, NPM1, UTP23, SMARCE1, TPK1, COMMD6, PRODH, SQLE, RASSF2, ODC1, SNORD65, SLC25A15, EDNRA, LRRC40,
NEMP2, AKR1E2, TMEM242, GLS, PLK2, LANCL2, HAGH, ST13, TRAPPC6A, FAM13B, RCN1, HECW2, IMPA1, PLRG1, DDX23, FAF2, TLNRD1, USE1, TEAD2, MED22, SUV39H1, ABTB2, CDYL, FAM193B, PDAP1,
THAP2, ZNF585A, APCDD1, ABCF2, ARRB2, PPP1R37, LACTB2, RBBP5, DCAF12, STKLD1, PJA1, H2BC3, SMC6, BCL9L, ABCD3, H4C8, TUBGCP5, CUL4A, EFTUD2, PDE3A, FHIP1A, KBTBD4, USP33, CRPPA, VPS36,
OPLAH, ATRAID, JMY, AHCYL2, PPP2R2D, GAPDH, TSPYL4, NABP2, GABPB1, LAS1L, MUSK, ZNF444, PPP2R3A, PMP22, SLC20A1, MSH3, NAP1L4, ZNF436, SDC1, GNAI3, LDLRAD4, PSPC1, SPIN2A, RRAS, SLC26A6,
TM9SF3, TBK1, NELFA, B3GALNT2, FXR1, PRPSAP1, EARS2, ZBTB33, ZNF638, EP400, THBS1, ACADM, LYSMD1, NID2, AJUBA, MRPS5, VPS37C, GXYLT1, UGP2, WASL, POP4, ZNF830, MXRA8, APLN, CHCHD7,
DYNC2I1, TPD52L2, ZC3H11A, SNORD42B, PDLIM4, AKAP6, MBTPS1, RGS19, RBKS, CBX2, WDR41, PRMT2, NKAP, HPS5, GALE, STRN3, SPARCL1, KHDC4, SERINC5, EIF4EBP2, ETV1, IFT81, TOP3A, ACOT2, ARPC5L,
HRC, GABPB2, SAFB2, RSL1D1, GTPBP3, BAD, ZNF865, ZFP36L2, CWC22, SCAPER, ROBO2, PDZD8, DDIT3, TRAPPC13, ART4, SLF1, SDK2, S100A10, MBD6, UBB, PNRC1, F2R, KGD4, FGF7, CRTC1,
OLFML1, ZZEF1, CAMLG, CERCAM, WSB1, ATP6V1A, SKI, LHFPL1, TCEAL8, ALG2, SGO1, DIP2C, DLX5, WDHD1, BUD31, KIF16B, SIX1, DRAM2, UBE2S, CHEK1, U2SURP, XXYLT1, MED21, GTPBP8, PEX12,
GOLIM4, KIF26B, SETX, RAF1, DUSP16, SAMD10, SLIRP, SLC25A53, HACD3, ANP32B, FHIP1B, CSF1, AKR1B10, RPL36, ZNF787, MARVELD1, INTS3, FAM156A, HOXA7, GGNBP1, MUTYH, JPT1, KCNN2, TTC5, FOXM1,
HIGD2A, BCAT2, MAGEB3, NDUFC1, H3C4, STRAP, TMEM204, NADK2, TPM1, GTPBP10, COX7A2L, TM7SF3, CHIC1, SPATS2, PNN, MYH14, YAF2, FKBP1A, MOSPD3, KNL1, TOB2, USP13, RC3H2, NCDN, DDHD2,
PDP2, LARP7, L1CAM, NEK4, EFNB1, SETD3, ABI2, PCSK5, CACNA1F, SPTSSA, SDF2, MME, BCL10, RBM4B, BCL2L2, FAM168B, AMPD2, RCCD1, MYO6, TIPARP, SRSF4, CNN2, MAP7D1, ECSIT, H2AZ1,
RILPL1, KPTN, IFNAR1, TADA1, CLCN4, SUGCT, VCPIP1, DEGS1, SNX14, GPC4, TCTA, DDIT4, ZNF768, MTCL2, TMCO6, GSC, TYW5, C1orf74, NSMCE4A, TMEM33, TYRO3, TFG, ALDH16A1, ORAI3, IL1R1,
ZNF664, ARL5B, POGLUT2, ART5, SDF4, LSM5, C1orf54, FLRT1, MORF4L1, NRIP2, PRCC, HACL1, ECI2, CCT6A, CNOT4, USP16, UBE2G2, C8orf58, PCSK7, PPP1R14B, ATAD2, GDF10, RAB11FIP2, FBXO36, EPHA4,
VPS16, RBMS1, FKTN, CHCHD2, ATR, IL4I1, ADNP2, GPC3, MUM1, CCDC166, ARSA, POLR2A, JAM3, ING1, PAK1, DIMT1, SIRT1, CWC25, ZCWPW1, MMADHC, SH3PXD2B, TM2D3, DIS3L2, KLHL27, SEC11C,
ARID3A, TNFRSF21, BTD, GTF3C2, C1orf105, SNORD4A, IGFLR1, COX11, TMF1, RHEB, FANCB, PBDC1, UQCC5, ARID4A, RAB9A, ATP1A1, ZNF800, CWF19L1, TRIM7, RDH10, SLC25A38, SLC16A1, RSRC1, MORC3, SENP3,
ZNF846, IL10RB, SYNCRIP, TOMM34, CAND2, EID2B, VGLL4, FBXO17, ERF, RAG1, PNLIPRP1, MTA3, LRRC4C, PREB, ABCA4, CABYR, ZEB1, LGALS7, TIMM21, KIF11, ZNF878, PFN4, SMPD5, SLC29A3, MAD2L1BP,
CASP9, RAB3A, TMEM87B, NBN, CKAP2L, H4C3, FBXO42, C1QTNF6, TM9SF2, AAK1, OGT, UVSSA, MINDY4, N4BP2, GKAP1, FNBP4, SASH1, GTPBP6, ZNF655, MICU1, TAX1BP1, YIPF2, NPAT, ASL, POLE2,
SNAPC2, EIF2AK4, LRRC49, NUDT9, AP1G2, ODF2, CNOT1, ACTN4, PBX1, RPL15, EPM2AIP1, MIR425, TMEM69, MPP2, MYBBP1A, EPB41L2, HMGB3, CHMP7, CYB561A3, HOMER1, RAB7B, PTMA, SCML4, RAB24, MAPK6,
KLC1, CCT2, GBE1, MTHFD2L, ANKRD11, TCP1, ERBB2, TRIM16, ZMYND11, CALM2, GSKIP, TGIF2, CANT1, IDH3G, TMEM250, UBE2V1, PNPLA6, FBXW10, DNMBP, TRIM3, LPIN2, FKBP7, IPO7, ARMCX1, LPIN1,
MMAA, CROCC, FBXL19, SPICE1, FAAP20, BYSL, TRRAP, CYP39A1, SLC27A1, EIF3L, MTX1, DPAGT1, SLC35A4, STYXL1, PPP1R3F, VPS45, MDH2, KAT7, NGEF, MTREX, DNM1L, ARF4, RGL2, TMEM120A, CYB5R1,
RIF1, HSCB, TRIL, MYSM1, ZFYVE21, DNAJC17, MRPL14, DRC9, DAAM2, ELAC1, ECE2, ZNF397, KMT2A, DYRK3, E2F1, USP38, IP6K1, MTARC2, SSPN, RFC1, EBF1, H4C14, RNF168, MEF2C, UCK2,
PPP2R1A, ACTR10, ZNF784, RPAP1, PSMA3, SGMS1, SUPT4H1, ZDHHC3, ANO8, PHF7, TRAIP, KIF6, PICALM, TMEM120B, TXNIP, CHD6, ENTPD6, CCDC141, RPL4, DKK2, UBAP2L, PPM1A, GJA1, RAB28, MIR326,
HERC1, TMEM168, LUM, CNST, NINL, SPARC, ODF2L, ANKRD28, SELENOH, ALG5, OSBPL6, BRAF, CSNK1D, CROT, DCAF11, TRAF4, SIK1, ELL, HDLBP, TM4SF1, ELOVL1, SCLT1, ITM2C, SLFN13, TIMP1,
CLK1, RPAP2, SDHAF3, PRUNE1, SNORA16A, FAM117B, PHF5A, EPHA7, ITCH, WDR37, SLC8A2, NDUFS4, ARMC5, SLC9A5, FIBIN, RNF146, BNIP3L, SLC39A10, TESK1, TMEM109, LAMB1, PDCD5, TRMT10C, LITAF, PPP1CB,
LHX9, C2orf76, SIL1, B3GALT2, LRP6, PGGT1B, CCDC15, SERBP1, PDCL, HSF2BP, CCNA2, ZFTA, FAM53A, DAD1, TEX261, RNF139, BIVM, DHX15, HOMER2, TSN, SMAD1, HEATR6, PLAC1, APOD, NACC1,
CZIB, ABCA12, RESF1, HPRT1, GABPA, RBM12, CAVIN2, DDX5, MSL1, INTS7, AKIRIN2, RRM2B, CUL2, PCYT1A, CDK19, ROPN1L, RPE, APPBP2, FMOD, TUBB, UBL5, TXNL4B, TSG101, HP1BP3, OTOR,
BPNT2, ZNF382, RMND5A, BNIP3, CDK6, MARK4, APPL1, LENG8, NAE1, NXPE3, USP28, PABPC1, REPIN1, TBC1D4, NDE1, CHMP4B, ASIC3, REX1BD, SIAH1, UBE3A, RBM3, LRSAM1, PLEKHA7, RNF144A, CCDC102A,
UFSP2, MRPL12, HNRNPK, BBS10, HERC4, ATP7A, NELFB, COX17, ATXN1, LPIN3, CFAP119, TDP1, ASB7, CERS3, TCEA2, HPSE2, GLCCI1, ATP11B, FBXL17, RASL11B, ZNF428, EIF2S3, TMEM214, LOXL3, AKR1A1,
NDUFA6, ROR2, PAIP2, ATPSCKMT, EFCAB7, SIX4, LEPROTL1, PDGFRA, TCP11L1, MRPL41, MED13L, OMD, APC, CRCT1, ID1, BRIX1, MMS22L, SMARCC2, ZNF717, SFR1, PLEKHM2, ABCA1, HOXC11, SNORA24, EIF4A1,
E2F2, RPL18, DEF6, EPN2, CIBAR1, SLC35H1, METTL3, RASA2, B4GALT1, H2AZ2, DENND4A, GCN1, MIF4GD, FTO, CNIH4, C16orf90, CLCN2, RALBP1, DYNLT3, VEGFA, FUBP3, TRMT61A, MST1R, ZNF3, ARMCX5,
MRPL23, MYNN, ARHGAP11A, HNRNPUL1, ZNF771, CNBD2, RUNX3, CXorf38, MRPL22, PAIP2B, FAM174B, MTIF2, HUNK, CD1D, TAF7, SERTAD2, THAP11, IARS1, LRGUK, TOMM40, METTL6, RIBC1, GRK5, NAPEPLD, CLN5,
PRKD2, G6PD, ATRNL1, CSNK1E, CENPN, SNORA70, PICK1, MOB1A, MPZL2, PCBD2, STK35, FAABTP, THAP4, CXXC1, M6PR, CD83, WWP1, ARMC10, CTSD, PARN, COPS3, TRAM2, UBFD1, CSRNP3, MAGOHB,
GTF2IRD1, PPIL6, SNORD35B, C1GALT1C1, FAM221A, NOXO1, RAB2B, MPHOSPH9, PITX1, CHMP1B, ALMS1, IZUMO1R, CRK, CUTA, MCM3AP, MAP4K3, RPLP2, CAMKK2, SNHG5, MTMR11, METTL16, ENSA, NXPE4, ANKRD10, RHOBTB3,
PNPT1, FAM124B, OSBPL1A, PAGR1, TCEANC2, IVD, DNM1, RBMS2, TACC1, THUMPD3, RMI2, ACVR2B, RAN, PACS1, REV3L, EME2, CDCA3, IFRD1, MRTFB, NF1, BHLHE40, SGK1, UBAP2, USP36, ZNF267,
POLR2H, AHCTF1, ZC3H4, PRPF40B, MVD, SF3B6, HLX, TANGO6, ZC3HAV1L, PTRH2, SEMA3C, HAGHL, RAB33A, RBM14, IFITM2, GCK, RXFP4, GFPT1, GALC, KARS1, RNF185, WWTR1, SRGAP2, HEMK2, MAD2L1,
RXYLT1, COG5, PIK3C2A, ANKLE2, COL11A2, TRIM33, NRBP1, ARMH3, ACTR3, PDCL3, FHIP2B, MAP2K6, TNFRSF19, STMN1, TMEM11, FRAT1, TP53INP1, ZFYVE16, MAP3K11, CALU, EVC2, SRD5A3, CMPK2, AP3S1, SNRPD3,
SLC35A5, AZIN2, CMPK1, HMGA2, ZGRF1, MGAT3, CLIP3, GDE1, PANK2, SHOC2, MRPL48, TMEM67, CYB5D2, MYO9B, CAT, MED12L, PCDH19, NECTIN3, CDK9, ULK3, ANLN, RPL17, SMIM8, ISY1, MRPL51,
TMEM59, MIIP, MIR199B, HIBADH, CIZ1, MIMS2, TUT4, PMFBP1, VAMP4, SPAG5, SMG9, NUP98, ATM, EIF4E2, PPA1, TCEA1, LIN7C, SERF2, CDIP1, PGLS, SELENOT, RPL18A, MPLKIP, SRPK3, NTHL1,
FBXO22, FIBP, PTBP2, EYA2, CCDC22, CTNND1, CASTOR1, DYRK1A, CCNL1, PHF12, HDAC8, RCBTB1, ARHGAP27, UBL3, NUDT6, PIP4P2, LTAP1, MED26, ANG, GPR173, CACNB3, ODR4, TSC1, ZNF408, BABAM2,
GTF3C1, UBL7, NCAPH, FAM120A, RCBTB2, STAG2, CRISPLD1, DDB2, PEX3, TNNT1, DBP, SLC5A6, RING1, MYADM, BCL7C, PHC3, ARHGAP8, DARS2, GM2A, ATG4A, RBM41, UBN2, EML4, PTPN9, ARHGEF1,
GAL3ST1, RNF13, RFX8, CFAP44, NEK7, PSPH, NMNAT3, FMO6P, PGPEP1, C15orf40, UBE2N, YME1L1, NFE2L1, CNPPD1, LGALS12, KIF1C, PHKB, ARSB, BTBD8, MARCHF6, NFE2L2, ZNF341, PCNT, ZER1, JUND,
NOG, ACKR3, PES1, SREK1IP1, CYP2R1, MEX3C, EIF4G2, RALA, CACNB1, NDUFB3, KBTBD11, ZC3H12B, SOX5, SNRPF, CDC73, HSPA13, ANAPC10, POC1B, ETFDH, ATP6AP1, SNORA78, H1-3, RGS12, NEK9, CYB5B,
ANK2, CPA2, WDR5, SLC6A9, EMP3, ARNT, COL4A1, CNN3, MAGI3, DCAF6, CITED2, SCFD1, CCNC, SLTM, RPS4X, DDX39B, ROCK1, PRELID2, FBXW2, WRN, ZNF672, ZNF446, PPWD1, TMEFF1, EFEMP2,
KLHDC2, FIG4, KRCC1, PITPNC1, MAGI2, CFAP157, FCHO2, CHST2, NPTN, ABCC5, GGT5, ADGRL1, HEXIM2, RPL21, ARL2, DDX17, RSBN1, LRFN4, PPP2R5E, TRA2A, USP46, ZNF449, NCAPH2, SLC29A2, RTL1,
STARD3, LRPPRC, RBM8A, GHITM, ADGRL4, PRPF38B, MATCAP1, SLC17A5, CFAP210, ADAM19, CNOT6, IBTK, KPNA2, PLP2, RHBDD1, PSME3IP1, PPP4C, P3H2, HCFC1R1, CREB3, GAB1, TRMT6, YKT6, GIMAP6, HIRIP3,
C11orf65, AKAP11, CCDC174, RPL26, QTRT2, SEH1L, LIPT1, STRIP1, TRABD, NFATC3, FCHSD2, SRP72, C8orf33, DR1, GOLPH3, ZC3H13, LYRM4, KDSR, PKN3, ADAT2, FEN1, RPL3, METTL25, ZNF384, GPBP1,
CHRAC1, PDGFRB, RPL28, LONP2, C2CD2L, PPM1D, KAT6B, RFLNB, PGRMC1, CAMK1G, AASDHPPT, PA2G4, TRAP1, TRABD2B, MUSTN1, CCDC107, KIF2A, SPATA1, XRCC5, NMRAL1, SPAST, EMC10, DENND6A, GPER1, GLE1,
FOXC1, CIPC, PTAR1, PKD2, BCCIP, RPTOR, TRIM68, RBM33, CDK8, CNOT6L, FBXO16, DONSON, CAV3, BOLA2, UBXN8, ATP6V1G2, KLF10, AIMP2, KHDRBS1, INPPL1, HMGB2, NUDT19, TSPAN14, AP5S1, AKAP10,
FST, ATXN10, BBIP1, AHCYL1, NFATC4, TMEM141, DNAAF9, SMARCAD1, STON1, XYLT2, CDK7, RFX3, RPS28, CSTF1, ANKS1A, PTP4A2, CTDSP1, RNASE4, WASF1, SMC3, METTL25B, BLTP3A, TMEM17, SLC25A51, PRPF19,
RAB5B, SPINK13, EXOC3, FPGS, KLHL28, ARMCX2, PRKDC, MSN, LRCH2, PCID2, COMMD10, CDK5RAP1, TYW2, TRO, NEU3, MMP16, NUDT16L1, TPP2, RPL29, DHDH, DDX50, TMEM176A, CHD9, TWNK, CEP85L,
MPC2, PARD6G, GMNN, CPSF6, TERF1, LORICRIN, PSMG1, VHL, IPO11, VARS1, PPIL1, RIPOR1, OSTC, BCL2L11, RIN2, RNU11, LIN9, RUNX1T1, WHAMM, ZHX3, HERC2, AEBP2, EMD, OVCH2, MYO1E,
PHF23, MARF1, ABHD16A, CARHSP1, AKNAD1, RNF38, PAN2, NDUFS8, PSIP1, FAM171A2, MRPL15, PPP1R12A, MTTP, MRPS34, PRDM11, ARHGAP35, HINT1, RXRA, ADAMTS12, LSM4, IMPDH1, GNB4, SOX15, WDR75, BRD4,
GPBP1L1, RPS18, SHLD2, STAB1, PPID, BRPF1, BRPF3, SLC2A4, CCDC9, GSS, PPP1CA, KLHL42, PRKX, CRIM1, CRYZL1, RPF2, NFYA, NPHP1, TGFBR2, KIF4A, TRDMT1, MTR, BAHCC1, CENPW, CLIC1,
RBM6, VDAC2, URM1, BRCA2, RGP1, SMARCA4, SOX4, TROAP, ZNF14, FOXRED1, SRPX, ADGRG2, STARD5, XPOT, FLNA, WBP1, POLA2, NAB2, CSE1L, WDR82, ANKRD42, CTNNA3, NUDCD2, SMARCA2, B3GAT3,
PSAPL1, PHPT1, SNRNP48, PEX5, SPOP, ALKBH1, ZBTB11, ATF6, GMEB1, MIR191, TMEM63B, DNAH7, IFI44L, RPL41, ZNF692, TSPAN11, OSR1, RASSF3, PAN3, PIGX, PIK3R3, IFTAP, MRPL45, HARBI1, MEAF6,
RPS9, RPUSD2, SDHC, HELLS, ARGLU1, ZNF574, JKAMP, RALGAPB, TIMM17A, EDA2R, RRAS2, SNHG7, TMEM208, TRIM56, MEGF8, LRP1, KPNB1, CACNB2, DYNC2LI1, LCLAT1, DSE, DZIP1L, PPP1R9A, KREMEN1, MDM2,
MIRLET7I, HSD17B7, MCM5, BMP1, CDADC1, KLC2, PPAN, IGF2BP2, ZNF598, TRAPPC4, G0S2, CST3, RLIM, ACTMAP, KCNH2, DPH3, ZBTB10, SIK2, PSMA4, DTX3, LOXL2, TSPAN7, BLOC1S6, ZNF665, PGAP4,
RIOK2, TSPAN3, COX10, ARHGAP42, HOXD13, TBL1XR1, CUL7, CERK, RFC2, EMC7, TSC22D1, ELP2, VWA8, APRT, CYB5R3, FZD8, TUSC3, CENPH, GIPC1, NHLRC2, POMP, MRC2, ATP1A2, CPXM1, METTL21A,
FOXP4, RNF44, OBI1, HM13, RBL2, CENPM, REEP3, IFT38, CMC2, RUVBL2, PHRF1, GTF2H5, RBBP9, CLIP1, YWHAQ, NUB1, BCAP29, ESR1, ST3GAL5, AK1, TP53RK, PHB2, EIF3C, LIX1L, MIR802,
ZNF317, TMEM176B, NUFIP2, MRPL55, AP4M1, MTFP1, DPY19L4, MOB3A, CLSPN, MLST8, TCIRG1, SCAMP3, MOB3B, MAGT1, VPS13B, RAB3IL1, POLR1A, DNAJC2, HOXA11-AS, NBL1, MDFIC, SSR3, EIF3B, TMEM256, ZNFX1,
TIGD5, PCDH18, HOXA13, PSKH1, TMEM170A, MYCN, MATN4, STAG1, MRPS28, ZNF608, ZNF335, PPP1R27, SRPRB, UQCC3, ABT1, OGFOD2, MAB21L3, BCL7A, MAGEH1, THBS2, MPC1, ABL1, ARMCX6, AMFR, RBAK,
SLX9, SPMIP3, MAPKAPK2, NOP10, CTF1, GLYCTK, MANBAL, RRP1, RBBP7, DUSP1, UTY, TMEM14A, PLCXD2, TIAL1, SLC25A28, AVPI1, SNX13, XPNPEP3, PAK2, HARS2, KDM4A, ZNF184, DZIP1, GDPD1, TBCE,
TENT4B, NMT2, ZCCHC9, PDE9A, P2RX4, PWWP2B, RPS12, UTP4, TSKU, MIEF1, DPYSL3, MSX2, TMC6, DNMT3A, EPHB2, MAP4K1, NSMCE3, ARF1, MIB1, PELI1, LAPTM4B, CMTM7, KDM3A, MIR503, MIR345,
E2F7, RNF8, TMEM186, TEX26, SNX12, TRIM28, TMEM26, TSC2, HNRNPA1, MACROH2A2, RPL9, APEH, WDR19, C6orf62, C1QTNF3, SRRT, TLL1, FAM13A, RNU12, UTP18, FXN, POLR2G, BMF, GAN, DANCR,
GPALPP1, HECA, NSUN3, USP14, SF3B1, DZANK1, MRPL44, DHCR7, RAB6A, TTI2, GABRE, KLHL21, FAM187B, NOX4, SLC25A36, STIP1, PIP5K1A, CLN6, FIGNL1, BAG3, FBXL9P, RCN3, HSPA14, LMBRD2, LY86,
ZDHHC15, RTL4, PBLD, UTP14A, ZYX, ELOC, AGO2, PUM2, MMP14, MCM9, LARP1, SARAF, SNORD55, ZFP36L1, SEC24C, BAZ1B, PRKD1, ALKBH8, ZNF24, MYL6, PGAM1, FUNDC2, DMTN, CCDC134, ERP29,
PTPRF, BNC2, SETD7, YWHAH, DUS2, PSMC5, SON, UBTD1, SEC31A, SMURF2, RPL7A, ZNF148, ST3GAL6, METAP1D, ADAMTS10, PECAM1, WDR6, ZMPSTE24, SCUBE3, CRTC3, ATL1, USP5, SMAD9, GINS1, KIF2C,
TACO1, RPS14, EIF4E, STT3B, HDGFL2, TXNL1, FBL, ACY3, ZMYND12, PSMD2, CHERP, TIMM8A, GPR137C, ZNF704, ETF1, LRRC27, ZNF423, AMOTL2, GALNT4, UBR3, LZTR1, ZNF143, AGMO, GNPAT, PARP11,
SNRPB, GULP1, HSPA4, NECAP1, SYTL1, BRAT1, CEP72, MED11, PFN1, CALR, APP, TGFB2, FGFBP3, VANGL2, SLC39A9, PXDN, ZNF471, LENG1, SEPTIN8, TIMMDC1, ZDHHC6, COX7A2, CNPY3, GIGYF2, KDM5B,
SIKE1, PEX7, LATS1, LIG3, APTX, HOXD12, MCTS1, ATG3, OST4, XPA, EZR, CEP78, THRAP3, VPS13C, KANSL1L, MTMR10, TOX, TRIM72, SAG, OBSL1, PCDH9, SERINC4, IRF2BP1, MC4R, DPP8,
MCAM, PIAS2, KRT10, SALL1, OSBPL5, TNNI2, RFLNA, CCDC39, SQSTM1, NSMCE1, ZNF761, GPRIN3, TMEM14C, MAPDA, DENND2B, ZMYM5, HS2ST1, HMGB1, GGA3, RGMB, CCDC138, PACSIN3, CCDC97, TMEM185B, TRIM46,
ZCCHC10, RNASEH2A, GAL3ST3, SENP7, TPX2, SLC30A6, WLS, MCM7, CYP51A1, ZFP64, CDCA7, NUP160, PCF11, PEX13, ICAM2, AMMECR1, WDR43, ARHGEF40, RAP2C, NREP, ISM1, USP4, INTS5, TULP3, GSR,
NUP133, IDI1, DARS1, ZNF260, ZNF280D, C14orf180, SNORA68, OGG1, SGCD, PPP1R15A, KMT2E, RUMY1, PARK7, ERLEC1, PRICKLE3, ADGRE5, PUF60, EPM2A, NAA15, INPP1, PALMD, ARHGAP31, COL1A2, POFUT1, METTL26,
FSAF1, YIF1A, ZKSCAN2, ZFAND2B, MTHFR, COMP, FXYD3, PDIK1L, SLIT3, THOP1, RFX5, PREPL, TM7SF2, CEP95, RTF1, CERS5, SLC27A3, AP5Z1, MGST3, CLEC14A, PPM1K, ATF2, TNFAIP6, SRP68, ZFX,
ZNF334, H4C11, TRAPPC14, ZNF623, GRAMD1A, PDCD11, MYO10, SUPT6H, BCL2L12, YARS1, PSMG3, CCT3, PARP16, DSTN, ERP44, MYOM1, MED13, FERMT1, NDUFC2, PRRC2C, RPLP1, SSBP4, COL5A2, UNK, GPX4,
MKRN1, PRKD3, ARL4C, GDI1, MTMR2, CREB1, BTF3, CCDC127, THNSL2, TCAIM, ZMIZ2, CARS2, MKLN1, BANP, TXNDC5, L3HYPDH, TIMM29, LIPE, MNS1, CDCA7L, ADAMTSL3, TFDP2, EEF2K, NOTCH2, SEC24B,
JOSD1, RAD52, ZFP62, MRPS16, ZNF219, SAPCD1, LDB2, RAP2A, ABRAXAS1, ARHGEF12, TMEM263, LSM14B, GSK3A, PIGP, NAIF1, BMP15, PNISR, ANKRA2, NUP88, MIS18A, SMARCC1, ZSWIM6, NPRL3, SNORA7A, INO80B,
EEF1E1, CTDSPL2, VASH2, RBM15, PCDH17, TBCB, KAZALD1, RPL38, DNASE1L1, EIF3A, EMC8, FARP1, METTL22, MYC, OTUB1, SCRG1, DHRS3, HSPB8, CWF19L2, ZFP30, TNFRSF1A, AGPS, CDC42SE1, SLAIN2, H2AC4,
DNAAF10, PIEZO2, ABHD10, SH3BGRL3, SNORD43, MCFD2, DNAJB9, RNF111, BCL9, ENDOV, TMA16, UGGT2, VEGFD, LMNTD2, ALDOC, ZNF622, FKBP3, EID2, DUSP7, ANAPC15, APBA3, THADA, DENND2A, MSL2, PHLDA1,
PARP1, DCP1B, SDHAF4, SPIN4, TBKBP1, NEU2, SNORD47, DEPDC5, RNF215, CACTIN, SPECC1, CCDC90B, SNORD110, SENP1, SNORA47, ST3GAL4, IRAK1BP1, ARL4A, NME2, MMUT, CCDC171, WDR90, ZFP91, ANGPTL4, MBNL3,
GTF2A2, WTIP, ZFP14, P2RY12, PNKP, CDC123, UFL1, TMEM132C, PER3, RPL10A, HSPD1, BRWD1, LRRC61, ABHD17C, DSN1, HGF, DEK, SNTB2, NDUFA11, RTTN, BCORL1, CCNE2, IGFBP4, ACO1, H2BP2,
NQO1, GOSR2, SERAC1, TRIP13, DDX42, CD2AP, FBXL13, SREBF1, POGLUT3, FOXN2, SOSTDC1, EXOSC9, AGPAT1, LDLR, MYLIP, MED31, PTEN, SELENBP1, DDX56, COL6A1, H2BC21, ANKRD24, PPP2CA, ENO1, PSTK,
SIRT3, RAD1, CCDC148, TASOR, PREX2, GPATCH8, HSP90AB1, SH3BGRL, SMARCA5, BLTP3B, MYO18A, DPH6, HMOX2, SEMA3D, CER1, SLC1A3, SSBP2, RRP36, PLEKHO1, PNPLA7, MIR365A, SLC33A1, PFDN1, ANAPC16, CETN3,
THCYTX, RMI1, ZC3H8, TOE1, CNTLN, LTA4H, RP9, H2AC15, IGFBP2, MBD1, SMAD4, C2orf68, EXOSC7, RAB8B, TBP, ISCU, VTI1A, CAMKMT, CEP162, S100A11, STX12, PPT2, IER2, TGFB1I1, EED,
FGGY, PINK1, ARHGEF9, ITFG2, PTPN2, MARCHF5, ENTPD1, AP1S1, HEATR5A, PTCD2, QARS, GPAM, MLANA, ZKSCAN5, LSAMP, ZBTB17, PARP8, MRPL43, MIR181C, RTL3, TOR1B, WDR36, HYAL1, FAP, RND3,
KMT2C, BLOC1S3, ATP13A3, PPP6R2, TAX1BP3, CPSF3, FBXW4, PYM1, DBF4, XRCC4, SRPK2, GID4, LMAN2, STOML2, GTF3C5, WIPI2, GTF2H1, GANAB, PRPS1, GLRX3, C1orf198, MRPL11, PCDHGC3, SNRPG, YIF1B,
DDX6, H2BC11, RTL5, IMPACT, FANCE, HIPK1, LOXL1, FGD1, ZNF711, EPHB6, TLR3, DRC11, SCAF11, OSGIN2, GRB2, CTNNA1, ATAD5, ZSCAN10, RNPS1, CPA6, HYAL3, AAAS, MOSPD2, IDS, SETD2,
LDHA, FZD4, COQ3, KMT5A, HOPX, FSCN1, BMP5, ZNF274, CYTH2, IRGQ, SLC25A29, KIFC3, POLD3, KIAA0319L, MYL3, BCL2, UHRF2, PRR12, ZNF689, KDM5D, PTDSS1, ZFPM2, INO80C, TTC27, PCDHGB3,
GMFB, EBAG9, UNC119, LCMT2, DDR1, TSPYL1, DERL1, TUBG1, SS18L1, GSTM5, CENPS, WDR33, SELENON, CREBZF, TXNRD2, GNG8, PHF11, CHCHD5, IMP3, ANGPTL2, WWC2, IDH3B, ELP1, PJA2, FDXR,
SLC16A3, FAT4, ZKSCAN4, INAFM1, IFT57, CCDC124, RTN4, SMOC1, GPS2, MBNL2, CDH15, CFAP96, CERS1, MBLAC1, PDE7B, NAA60, HARS1, TRMO, INTS10, PTGFR, SMG6, GALNT17, SERPINE1, TRPC5, ZNF507

Set: H3K27ac_limb_mm9_1
